Organism: Caenorhabditis elegans
Source: Alliance of Genome Resources curated wild-type expression

Genes expressed here (167):
- sri-14: (Nematoda Life Stage, in situ reporter) PMID:24782565
- ceh-54: (L4 larva Ce, in situ reporter) PMID:32814896
- srh-7: (Nematoda Life Stage, in situ reporter) PMID:29293491
- srh-18: (Nematoda Life Stage, in situ reporter) PMID:24782565
- eat-4 (Major facilitator superfamily (MFS) profile domain-containing protein;putative vesicular glutamate transporter eat-4): (Nematoda Life Stage, in situ reporter) PMID:24243022; (Nematoda Life Stage, in situ reporter) PMID:33378642; 1 more
- srh-79: (Nematoda Life Stage, in situ reporter) PMID:33378642; (Nematoda Life Stage, in situ reporter) PMID:29293491
- gpa-11: (Nematoda Life Stage, in situ reporter) PMID:33378642; (Nematoda Life Stage, in situ reporter) PMID:10192394
- ceh-39: (L4 larva Ce, in situ reporter) PMID:32814896
- ift-81: (Nematoda Life Stage, in situ reporter) PMID:17535250
- mef-2 (MEF2 transcription factor homolog): (Nematoda Life Stage, in situ reporter) PMID:17170704
- mps-1: (Nematoda Life Stage, in situ reporter) PMID:12533541
- dyf-11: (Nematoda Life Stage, in situ reporter) PMID:15693946
- srm-4: (Nematoda Life Stage, in situ reporter) PMID:29293491
- srh-218: (Nematoda Life Stage, in situ reporter) PMID:29293491
- unc-8: (Nematoda Life Stage, in situ reporter) PMID:9010209
- npr-2: (Nematoda Life Stage, in situ reporter) PMID:25527285
- nlp-3: (Nematoda Life Stage, in situ reporter) PMID:30677018; (Nematoda Life Stage, in situ reporter) PMID:11717458
- egl-43: (Nematoda Life Stage, immunohistochemistry) PMID:10049362
- sre-4: (Nematoda Life Stage, in situ reporter) PMID:29293491
- maph-9: (Nematoda Life Stage, in situ reporter) PMID:15693946
- srab-9: (Nematoda Life Stage, in situ reporter) PMID:29293491
- ser-3: (Nematoda Life Stage, in situ reporter) PMID:22124329
- kin-29: (Nematoda Life Stage, in situ reporter) PMID:11832225; (Nematoda Life Stage, in situ reporter) PMID:15840165
- pkc-1: (Nematoda Life Stage, in situ reporter) PMID:15920475
- str-114: (Nematoda Life Stage, in situ reporter) PMID:29293491
- srh-210: (Nematoda Life Stage, in situ reporter) PMID:29293491
- daf-11 (Receptor-type guanylate cyclase daf-11;guanylate cyclase): (Nematoda Life Stage, in situ reporter) PMID:32193370
- qui-1: (Nematoda Life Stage, in situ reporter) PMID:26976437; (Nematoda Life Stage, in situ reporter) PMID:14988722; 1 more
- gpa-1: (Nematoda Life Stage, in situ reporter) PMID:10192394; (Nematoda Life Stage, in situ reporter) PMID:33378642
- daf-25 (Dauer abnormal formation protein 25): (Nematoda Life Stage, in situ reporter) PMID:21124868
- osm-10: (Nematoda Life Stage, immunohistochemistry) PMID:10066248; (Nematoda Life Stage, in situ reporter) PMID:33378642; 1 more
- srx-47: (Nematoda Life Stage, in situ reporter) PMID:24782565
- ceh-23 (Homeobox protein ceh-23): (L4 larva Ce, expression assay) PMID:32814896
- spp-9: (adult Ce, in situ reporter) PMID:32770079; (larva Ce, in situ reporter) PMID:32770079
- srm-2: (Nematoda Life Stage, in situ reporter) PMID:29293491
- ceh-44: (L4 larva Ce, expression assay) PMID:32814896
- tub-1: (Nematoda Life Stage, in situ reporter) PMID:16054097
- srh-10: (Nematoda Life Stage, in situ reporter) PMID:24782565
- srab-7: (Nematoda Life Stage, in situ reporter) PMID:29293491
- odr-4: (Nematoda Life Stage, in situ reporter) PMID:24603482; (Nematoda Life Stage, in situ reporter) PMID:9590179
- dyf-2: (Nematoda Life Stage, in situ reporter) PMID:16957054
- glp-1: (Nematoda Life Stage, in situ reporter) PMID:23305862
- odr-3: (Nematoda Life Stage, in situ reporter) PMID:9459442; (Nematoda Life Stage, immunohistochemistry) PMID:15342507; 1 more
- osm-6: (Nematoda Life Stage, in situ reporter) PMID:9475731
- srx-105: (Nematoda Life Stage, in situ reporter) PMID:29293491; (Nematoda Life Stage, in situ reporter) PMID:33378642
- ceh-30: (L4 larva Ce, in situ reporter) PMID:32814896
- nsy-7: (L4 larva Ce, in situ reporter) PMID:32814896; (Nematoda Life Stage, in situ reporter) PMID:19204119
- srab-11: (Nematoda Life Stage, in situ reporter) PMID:29293491
- ceh-89: (L4 larva Ce, expression assay) PMID:32814896
- unc-103: (Nematoda Life Stage, in situ reporter) PMID:16399684
- ceh-48: (L4 larva Ce, in situ reporter) PMID:32814896
- kqt-3: (Nematoda Life Stage, in situ reporter) PMID:15797864
- srn-1: (Nematoda Life Stage, in situ reporter) PMID:29293491
- srz-27: (Nematoda Life Stage, in situ reporter) PMID:29293491
- che-3: (Nematoda Life Stage, in situ reporter) PMID:10790327
- osm-3: (Nematoda Life Stage, in situ reporter) PMID:7714894
- ceh-41: (L4 larva Ce, in situ reporter) PMID:32814896
- hda-4: (Nematoda Life Stage, in situ reporter) PMID:17170704
- odr-8: (Nematoda Life Stage, in situ reporter) PMID:24603482
- rgs-3: (Nematoda Life Stage, in situ reporter) PMID:17196529
- unc-42: (L4 larva Ce, expression assay) PMID:32814896; (Nematoda Life Stage, immunohistochemistry) PMID:10207148; 1 more
- che-7: (adult Ce, in situ reporter) PMID:27459302; (Nematoda Life Stage, in situ reporter) PMID:19621339
- arrd-4: (Nematoda Life Stage, in situ reporter) PMID:15693946; (Nematoda Life Stage, in situ reporter) PMID:33378642
- arrd-17: (Nematoda Life Stage, in situ reporter) PMID:22300764
- kvs-1: (Nematoda Life Stage, in situ reporter) PMID:12533541
- srx-97: (Nematoda Life Stage, in situ reporter) PMID:33397797
- exc-7: (newly molted young adult hermaphrodite Ce, expression assay) PMID:32550450
- npr-1: (Nematoda Life Stage, in situ reporter) PMID:12410311
- sri-5: (Nematoda Life Stage, in situ reporter) PMID:29293491
- lin-41: (Nematoda Life Stage, expression assay) PMID:35622497
- ugt-56: (Nematoda Life Stage, in situ reporter) PMID:19875417
- trpa-1: (Nematoda Life Stage, in situ reporter) PMID:17450139
- srv-11: (Nematoda Life Stage, in situ reporter) PMID:24782565
- egl-4: (Nematoda Life Stage, in situ reporter) PMID:23874221; (Nematoda Life Stage, in situ reporter) PMID:12571101
- grld-1: (Nematoda Life Stage, in situ reporter) PMID:21037582
- ins-1: (Nematoda Life Stage, in situ reporter) PMID:17079685; (Nematoda Life Stage, in situ reporter) PMID:11274053
- ttx-7 (Inositol monophosphatase ttx-7): (Nematoda Life Stage, in situ reporter) PMID:17158747
- hda-3: (Nematoda Life Stage, immunohistochemistry) PMID:16525063
- sri-21: (Nematoda Life Stage, in situ reporter) PMID:29293491
- srm-5: (Nematoda Life Stage, in situ reporter) PMID:29293491
- lgc-56: (Nematoda Life Stage, in situ reporter) PMID:34388373
- sri-26: (Nematoda Life Stage, in situ reporter) PMID:29293491
- mks-5: (Nematoda Life Stage, in situ reporter) PMID:21689635
- sra-6 (Serpentine receptor class alpha-6): (Nematoda Life Stage, in situ reporter) PMID:28143932; (Nematoda Life Stage, in situ reporter) PMID:7585938; 2 more
- Y55D5A.1: (Nematoda Life Stage, in situ reporter) PMID:15693946
- srh-74: (Nematoda Life Stage, in situ reporter) PMID:29293491
- srh-15: (Nematoda Life Stage, in situ reporter) PMID:33378642; (Nematoda Life Stage, in situ reporter) PMID:29293491
- tmc-1: (Nematoda Life Stage, in situ reporter) PMID:23364694
- srz-32: (Nematoda Life Stage, in situ reporter) PMID:29293491
- selt-1.1: (all stages Ce, in situ reporter) PMID:28347729
- R102.2: (Nematoda Life Stage, in situ reporter) PMID:15693946
- nphp-4: (Nematoda Life Stage, in situ reporter) PMID:15693946
- srh-56: (Nematoda Life Stage, in situ reporter) PMID:32315298
- lite-1: (Nematoda Life Stage, in situ reporter) PMID:25640076
- gpc-1: (Nematoda Life Stage, in situ reporter) PMID:11867526; (Nematoda Life Stage, in situ reporter) PMID:33378642
- osm-9: (Nematoda Life Stage, in situ reporter) PMID:9334401
- ceh-13: (Nematoda Life Stage, in situ reporter) PMID:23305862
- ceh-74: (L4 larva Ce, in situ reporter) PMID:32814896
- C33A12.4: (Nematoda Life Stage, in situ reporter) PMID:15693946
- grk-2: (Nematoda Life Stage, immunohistochemistry) PMID:15157420
- jbts-14: (Nematoda Life Stage, in situ reporter) PMID:15693946
- sru-8: (Nematoda Life Stage, in situ reporter) PMID:29293491
- srb-6: (Nematoda Life Stage, in situ reporter) PMID:33378642; (Nematoda Life Stage, in situ reporter) PMID:7585938
- K07C11.10: (Nematoda Life Stage, in situ reporter) PMID:15693946
- tbb-4: (Nematoda Life Stage, in situ reporter) PMID:20421600
- gpa-14 (Guanine nucleotide-binding protein alpha-14 subunit): (Nematoda Life Stage, in situ reporter) PMID:10192394
- sru-38 (Serpentine Receptor, class T): (Nematoda Life Stage, in situ reporter) PMID:15620651
- srv-21: (Nematoda Life Stage, in situ reporter) PMID:29293491
- srv-5: (Nematoda Life Stage, in situ reporter) PMID:29293491
- srm-1: (Nematoda Life Stage, in situ reporter) PMID:29293491
- egl-3: (Nematoda Life Stage, immunohistochemistry) PMID:11717360
- gpa-6: (Nematoda Life Stage, in situ reporter) PMID:31320626; (Nematoda Life Stage, immunohistochemistry) PMID:15342507
- arr-1: (Nematoda Life Stage, in situ reporter) PMID:15878875
- dcar-1: (Nematoda Life Stage, in situ reporter) PMID:22090488; (Nematoda Life Stage, in situ reporter) PMID:25086774
- srd-16: (Nematoda Life Stage, in situ reporter) PMID:15620651
- srb-17: (Nematoda Life Stage, in situ reporter) PMID:29293491
- srz-1: (Nematoda Life Stage, in situ reporter) PMID:24782565; (Nematoda Life Stage, in situ reporter) PMID:29293491
- ceh-100: (L4 larva Ce, expression assay) PMID:32814896
- mapk-15: (Nematoda Life Stage, in situ reporter) PMID:29301909; (Nematoda Life Stage, in situ reporter) PMID:28745435
- inx-19: (Nematoda Life Stage, in situ reporter) PMID:17512411; (Nematoda Life Stage, in situ reporter) PMID:33378642; 1 more
- srsx-28: (Nematoda Life Stage, in situ reporter) PMID:29293491
- peli-1: (Nematoda Life Stage, in situ reporter) PMID:21908398
- cam-1 (Tyrosine-protein kinase receptor cam-1): (Nematoda Life Stage, in situ reporter) PMID:10556063
- ceh-21: (L4 larva Ce, in situ reporter) PMID:32814896
- sru-12: (Nematoda Life Stage, in situ reporter) PMID:29293491
- srg-25: (Nematoda Life Stage, in situ reporter) PMID:29293491
- dpy-14: (Nematoda Life Stage, in situ reporter) PMID:16496175
- sra-25: (Nematoda Life Stage, in situ reporter) PMID:29293491
- tax-6: (Nematoda Life Stage, in situ reporter) PMID:11879652
- octr-1: (Nematoda Life Stage, in situ reporter) PMID:18057198
- srab-24 (G_PROTEIN_RECEP_F1_2 domain-containing protein): (Nematoda Life Stage, in situ reporter) PMID:29293491
- srd-10 (Serpentine Receptor, class D (Delta)): (Nematoda Life Stage, in situ reporter) PMID:29293491
- srd-15 (G-protein coupled receptors family 1 profile domain-containing protein): (Nematoda Life Stage, in situ reporter) PMID:29293491
- srz-45: (Nematoda Life Stage, in situ reporter) PMID:33378642; (Nematoda Life Stage, in situ reporter) PMID:29293491
- srxa-7: (Nematoda Life Stage, in situ reporter) PMID:29293491
- srh-211 (G protein-coupled receptor;Serpentine Receptor, class H): (Nematoda Life Stage, in situ reporter) PMID:29293491
- ocr-2: (Nematoda Life Stage, in situ reporter) PMID:33378642; (Nematoda Life Stage, in situ reporter) PMID:12160748; 1 more
- pnc-1: (Nematoda Life Stage, in situ reporter) PMID:24753121
- tyra-2: (Nematoda Life Stage, in situ reporter) PMID:31320626; (Nematoda Life Stage, in situ reporter) PMID:15953361
- zfh-2: (L4 larva Ce, expression assay) PMID:32814896
- nphp-1: (Nematoda Life Stage, in situ reporter) PMID:15693946
- srh-28: (Nematoda Life Stage, in situ reporter) PMID:29293491
- mir-124: (Nematoda Life Stage, in situ reporter) PMID:20176573
- dyf-3 (Clusterin-associated protein 1 homolog): (Nematoda Life Stage, in situ reporter) PMID:15713455
- lgc-38: (Nematoda Life Stage, in situ reporter) PMID:27740909
- die-1: (Nematoda Life Stage, in situ reporter) PMID:15306811
- lin-11 (Protein lin-11): (Nematoda Life Stage, in situ reporter) PMID:11546744; (L4 larva Ce, expression assay) PMID:32814896
- nlp-15: (Nematoda Life Stage, in situ reporter) PMID:11717458
- flp-21: (Nematoda Life Stage, in situ reporter) PMID:15236235; (Nematoda Life Stage, in situ reporter) PMID:14555955; 2 more
- gpa-3: (Nematoda Life Stage, in situ reporter) PMID:33378642; (Nematoda Life Stage, in situ reporter) PMID:9055081
- hlh-2: (larva Ce, in situ reporter) PMID:29672507; (Nematoda Life Stage, immunohistochemistry) PMID:9187144; 1 more
- ceh-38: (L4 larva Ce, in situ reporter) PMID:32814896
- gpa-15 (Guanine nucleotide-binding protein alpha-15 subunit): (Nematoda Life Stage, in situ reporter) PMID:10192394
- srh-5: (Nematoda Life Stage, in situ reporter) PMID:29293491
- ceh-82: (L4 larva Ce, in situ reporter) PMID:32814896
- ceh-88: (L4 larva Ce, in situ reporter) PMID:32814896
- ntr-1: (Nematoda Life Stage, in situ reporter) PMID:23112336; (Nematoda Life Stage, in situ reporter) PMID:23112335
- ser-5: (Nematoda Life Stage, in situ reporter) PMID:19193891
- cank-26: (Nematoda Life Stage, in situ reporter) PMID:15693946
- srab-8: (Nematoda Life Stage, in situ reporter) PMID:29293491
- gpa-13: (Nematoda Life Stage, in situ reporter) PMID:10192394; (Nematoda Life Stage, in situ reporter) PMID:33378642
- ntr-2: (Nematoda Life Stage, in situ reporter) PMID:23112335
- ceh-58 (Homeobox domain-containing protein): (L4 larva Ce, expression assay) PMID:32814896
- nhr-79: (Nematoda Life Stage, in situ reporter) PMID:10545240
- ser-1: (Nematoda Life Stage, in situ reporter) PMID:27151641
- daf-2: (Nematoda Life Stage, in situ reporter) PMID:24727120
- str-84: (Nematoda Life Stage, in situ reporter) PMID:29293491

Structure: ASHL
one member of Amphid neurons, single ciliated endings, probably chemo-sensory; project into ring via commissure from ventral ganglion, make diverse synaptic connections in ring neuropil
Identifier: WBbt:0003890
Parent terms: is a lateral ganglion left neuron; is a ASH; is a head neuron; is a embryonic cell; part of amphid left sensillum
